Tamarillo mosaic virus: curated Gene Ontology annotations
Source: UniProt-GOA
Evidence codes: ISS sequence or structural similarity

host cell cytoplasm (cellular component, GO:0030430)
- P22556 (Genome polyprotein): located in, ISS
